# OPALIN+ FTH1P3+ Layer 2-6 Oligodendrocyte CL0000128

Organism: Homo sapiens
Source: Enrichr library Azimuth Cell Types 2021
Set type: marker genes of a cell type
Resource: https://azimuth.hubmapconsortium.org/

Genes (10):
ANK3 ENPP2 FRMD4B FTH1P3 NLGN1 OPALIN PLP1 PLXDC2 RNF220 ST18
